Organism: Mus musculus
Source: Mouse Genome Informatics, Mammalian Phenotype annotations of single-gene genotypes

Genes whose perturbation gives this phenotype (29):
- Aqp3 (aquaporin 3): Aqp3<tm1Ask>/Aqp3<tm1Ask> PMID:11382807
- Ascl1 (achaete-scute family bHLH transcription factor 1): Ascl1<tm1And>/Ascl1<tm1And> PMID:8221886
- Atf5 (activating transcription factor 5): Atf5<tm1Mrgr>/Atf5<tm1Mrgr> PMID:23090999
- B3gnt2 (UDP-GlcNAc:betaGal beta-1,3-N-acetylglucosaminyltransferase 2): B3gnt2<Gt(KST308)Byg>/B3gnt2<Gt(KST308)Byg> PMID:15728829
- Bbs2 (Bardet-Biedl syndrome 2): Bbs2<tm1.1Huss>/Bbs2<tm1.1Huss> PMID:32620959
- Casp9 (caspase 9): Casp9<tm1Flv>/Casp9<tm1Flv> PMID:15156583
- Cep290 (centrosomal protein 290): Cep290<rd16>/Cep290<rd16> PMID:17898177
- Chd7 (chromodomain helicase DNA binding protein 7): Chd7<Gt(S20-7E1)Sor>/Chd7<+> PMID:19279158
- Dlx5 (distal-less homeobox 5): Dlx5<tm1Jlr>/Dlx5<tm1Jlr> PMID:12533617
- E2f4 (E2F transcription factor 4): E2f4<tm1Lees>/E2f4<tm1Lees> PMID:10983976
- Ebf2 (early B cell factor 2): Ebf2<tm2.1(Zfp423)Reed>/Ebf2<+> PMID:17521568; Ebf2<tm2.1(Zfp423)Reed>/Ebf2<+> PMID:23035080
- Foxg1 (forkhead box G1): Foxg1<tm1M>/Foxg1<tm1M> PMID:7605629
- Fst (follistatin): Fst<tm1Zuk>/Fst<tm1Zuk> PMID:12546816
- Gdf11 (growth differentiation factor 11): Gdf11<tm1Clf>/Gdf11<tm1Clf> PMID:12546816
- Gfy (golgi-associated olfactory signaling regulator): Gfy<tm1Yyos>/Gfy<tm1Yyos> PMID:23926254
- Gli3 (GLI-Kruppel family member GLI3): Gli3<Xt>/Gli3<Xt> PMID:6049666
- Hesx1 (homeobox gene expressed in ES cells): Hesx1<tm1Icar>/Hesx1<tm1Icar> PMID:9620767
- Insm1 (insulinoma-associated 1): Insm1<tm1.1Jga>/Insm1<tm1.1Jga> PMID:21284846
- Itgb4 (integrin beta 4): Itgb4<tm1Son>/Itgb4<tm1Son> PMID:8673140
- Marveld2 (MARVEL (membrane-associating) domain containing 2): Marveld2<tm1.1Sria>/Marveld2<tm1.1Sria> PMID:23979167; Marveld2<tm1.1Sria>/Marveld2<+> PMID:23979167
- Mkks (McKusick-Kaufman syndrome): Mkks<Gt(OST367255)Lex>/Mkks<Gt(OST367255)Lex> PMID:16170314
- Npc1 (NPC intracellular cholesterol transporter 1): Npc1<m1N>/Npc1<m1N> PMID:24391715
- Otx2 (orthodenticle homeobox 2): Otx2<tm1Sia>/Otx2<+> PMID:7590242
- Pax6 (paired box 6): Pax6<Sey-Neu>/Pax6<Sey-Neu> PMID:11074448
- Pou2af2 (POU domain, class 2, associating factor 2): Pou2af2<em1Crva>/Pou2af2<em1Crva> PMID:35576971
- Six1 (sine oculis-related homeobox 1): Six1<tm1Mair>/Six1<tm1Mair> PMID:12834866
- Trp63 (transformation related protein 63): Trp63<tm1Sin>/Trp63<tm1Sin> PMID:21677159; Trp63<tm2Brd>/Trp63<tm2Brd> PMID:21677159
- Zeb1 (zinc finger E-box binding homeobox 1): Zeb1<Tw>/Zeb1<Tw> PMID:11776395
- Zfp423 (zinc finger protein 423): Zfp423<tm1Reed>/Zfp423<tm1Reed> PMID:17521568

Further genes annotated to more specific terms (19):
- Cnga2 (cyclic nucleotide gated channel alpha 2)
- Carns1 (carnosine synthase 1)
- Bbs1 (Bardet-Biedl syndrome 1)
- Casp3 (caspase 3)
- Npy2r (neuropeptide Y receptor Y2)
- Wdr11 (WD repeat domain 11)
- Nxnl2 (nucleoredoxin-like 2)
- Cetn2 (centrin 2)
- Chl1 (cell adhesion molecule L1-like)
- Gsc (goosecoid homeobox)
- Cckar (cholecystokinin A receptor)
- Fezf1 (Fez family zinc finger 1)
- H2bc21 (H2B clustered histone 21)
- Bbs4 (Bardet-Biedl syndrome 4)
- Npy1r (neuropeptide Y receptor Y1)
- Lgals1 (lectin, galactose binding, soluble 1)
- Or2b4 (olfactory receptor family 2 subfamily B member 4)
- Ttc8 (tetratricopeptide repeat domain 8)
- Gsx2 (GS homeobox 2)

Phenotype: abnormal olfactory epithelium morphology
any structural anomaly of the epithelial cells that line the interior of the nose
Identifier: MP:0008789
Synonyms: abnormal nasal epithelium morphology
Parent terms: is a abnormal nose morphology; is a abnormal olfactory system morphology; is a abnormal respiratory epithelium morphology
Child terms with annotated genes: abnormal olfactory sensory neuron morphology (25); abnormal olfactory epithelium cilium morphology (8); abnormal horizontal basal cell of olfactory epithelium morphology (3); absent olfactory epithelium (2)
